Human rhinovirus A43 2C
Homo sapiens, Enrichr library Virus-Host PPI P-HIPSTer 2020

Set type: human proteins that interact, or are predicted to interact, with a virus or viral protein
Resource: http://phipster.org/

Genes (29):
AFG2B, ATAD2, ATM, BRCA1, FIGNL1, GRB2, KATNA1, KATNAL1, PAICS, PSMC1, PSMC2, PSMC4, PSMC6, SFN, SPG7, SRC, STAT1, TAP2, TERF1, TERF2, TK1, VCP, YME1L1, YWHAB, YWHAE,
YWHAG, YWHAH, YWHAQ, YWHAZ
